Organism: Homo sapiens
Source: Harmonizome dataset PFOCR Pathway Figure Associations 2024
Set type: pathway
Association: protein-pathway associations extracted from figures in published literature
Measurement: association by literature curation

Genes (18):
- ACE2 (angiotensin converting enzyme 2)
- CNR2 (cannabinoid receptor 2)
- CSK (C-terminal Src kinase)
- FURIN (furin, paired basic amino acid cleaving enzyme)
- MATK (megakaryocyte-associated tyrosine kinase)
- MKNK2 (MAPK interacting serine/threonine kinase 2)
- MMP11 (matrix metallopeptidase 11)
- MMP2 (matrix metallopeptidase 2)
- MT2A (metallothionein 2A)
- NISCH (nischarin)
- POR (cytochrome p450 oxidoreductase)
- PPIA (peptidylprolyl isomerase A)
- PTPRA (protein tyrosine phosphatase receptor type A)
- RARA (retinoic acid receptor alpha)
- RARG (retinoic acid receptor gamma)
- STK16 (serine/threonine kinase 16)
- STS (steroid sulfatase)
- WAS (WASP actin nucleation promoting factor)

Gene set: PMC10033682__F3
Ethyl acetate extract of Wenxia Changfu Formula inhibits the carcinogenesis of lung adenocarcinoma by regulating PI3K-AKT signaling pathway (Pathway Figure Optical Character Recognition, )
Study: PMC10033682
Link: https://pfocr.wikipathways.org/figures/PMC10033682__F3.html
